Neurodegenerative disease - adult onset (part 2 of 4)
Homo sapiens, PanelApp Australia gene panels (green: diagnostic grade; amber: borderline; red: low evidence)

Parent terms: is a Neurology and neurodevelopmental disorders

Genes on the panel, continued:
- DNAJC7: green, (monoallelic; amyotrophic lateral sclerosis) PMID:31768050 PMID:40802071
- DNM1L: green, (monoallelic; Mitochondrial disease, MONDO:0044970; encephalopathy due to mitochondrial and peroxisomal fission defect, MONDO:0054865) PMID:41008537 PMID:40322871; (monoallelic; encephalopathy due to mitochondrial and peroxisomal fission defect, MONDO:0054865) PMID:41244260 PMID:38481935
- DNM2: red, (monoallelic; Complicated hereditary spastic paraplegia) PMID:26517984
- DNMT1: green, (monoallelic; Hereditary sensory neuropathy-deafness-dementia syndrome, MONDO:0013584)
- DOCK3: green, (biallelic; Neurodevelopmental disorder with impaired intellectual development, hypotonia, and ataxia, MIM#618292)
- DSTYK: amber, (biallelic; Spastic paraplegia 23, MIM#270750) PMID:28157540 PMID:23862974
- DYNC1H1: red, (monoallelic; Spinal muscular atrophy, lower extremity-predominant 1, AD, MIM# 158600)
- DYRK1A: green, (monoallelic; DYRK1A-related intellectual disability syndrome, MONDO:0013578) PMID:40206408 PMID:25944381
- EBF3: green, (monoallelic; Hypotonia, ataxia and delayed development syndrome, 617330)
- EEF2: red, (monoallelic; ?Spinocerebellar ataxia 26) PMID:15732118 PMID:23001565
- EEFSEC: green, (biallelic; neurodevelopmental disorder with progressive spasticity and brain abnormalities, MONDO:0976233) PMID:41517874 PMID:39753114; (biallelic; Neurodevelopmental disorder with progressive spasticity and brain abnormalities, MIM#621102) PMID:39753114
- EIF2AK2: green, (monoallelic; leukoencephalopathy, developmental delay, and episodic neurologic regression syndrome, MONDO:0030035) PMID:37284702 PMID:32197074; (monoallelic; Leukoencephalopathy, developmental delay, and episodic neurologic regression syndrome, MIM# 618877; Neurodevelopmental Syndrome)
- EIF2B1: green, (biallelic; Leukoencephalopathy with vanishing white matter MIM#603896)
- EIF2B2: green, (biallelic; Leukoencephalopathy with vanishing white matter MIM#603896)
- EIF2B3: green, (biallelic; Leukoencephalopathy with vanishing white matter MIM#603896)
- EIF2B4: green, (biallelic; Leukoencephalopathy with vanishing white matter MIM#603896)
- EIF2B5: green, (biallelic; Leukoencephalopathy with vanishing white matter MIM#603896)
- EIPR1: green, (biallelic; Neurodevelopmental disorder, MONDO:0700092) PMID:41058046
- ELFN1: green, (biallelic; Dursun-Ozgul neurodevelopmental syndrome, MIM# 621344)
- ELOVL1: green, (monoallelic; Ichthyotic keratoderma, spasticity, hypomyelination, and dysmorphic facies, MIM#	618527) PMID:29496980 PMID:32123819 | red, (monoallelic; Ichthyotic keratoderma, spasticity, hypomyelination, and dysmorphic facies, 618527)
- ELOVL4: green, (biallelic; congenital ichthyosis-intellectual disability-spastic quadriplegia syndrome, MONDO:0013760) PMID:37592902 PMID:33652762; (monoallelic; Spinocerebellar ataxia 34 133190; Spinocerebellar ataxia 34, 133190)
- ELOVL5: green, (monoallelic; Spinocerebellar ataxia 38, MIM#615957) PMID:25065913
- ENTPD1: green, (biallelic; Spastic paraplegia 64, autosomal recessive MIM#615683) PMID:24482476 PMID:30652007
- EPG5 (ectopic P-granules 5 autophagy tethering factor): green, (biallelic; neurodevelopmental disorder with parkinsonism or other movement abnormalities MONDO:0980990) PMID:41159719 PMID:41053928
- EPM2A: green, (biallelic; Progressive myoclonic epilepsy 2A, Lafora, 254780; Epilepsy, progressive myoclonic 2A (Lafora) 254780); (biallelic; Epilepsy, progressive myoclonic 2A (Lafora) MIM#254780) PMID:12019207 | amber, (biallelic; Epilepsy, progressive myoclonic 2A (Lafora), MIM# 254780; Progressive Myoclonic Epilepsy) PMID:27574708 PMID:28818698
- ERBB4: green, (monoallelic; Amyotrophic lateral sclerosis 19 MIM#615515) PMID:24119685 PMID:28889094
- ERCC4: green, (biallelic; Cerebellar ataxia; Xeroderma pigmentosum, group F, MIM#	278760) PMID:29403087 PMID:28431612
- ERCC6 (ERCC excision repair 6, chromatin remodeling factor): green, (biallelic; Cockayne syndrome type 2, MONDO:0019570) PMID:38674442 PMID:37532514
- ERLIN1: green, (biallelic; Spastic paraplegia 62, 615681; Hereditary spastic paraplegia) | red, (biallelic; Amyotrophic lateral sclerosis) PMID:29453415
- ERLIN2: green, (both monoallelic and biallelic; hereditary spastic paraplegia 18 MONDO:0012639) PMID:38607533 PMID:38427163; (both monoallelic and biallelic; Spastic paraplegia 18, autosomal recessive, MIM# 611225; Spastic paraplegia 18A, autosomal dominant, MIM# 620512) PMID:23109145 PMID:21330303
- ESAM: green, (biallelic; neurodevelopmental disorder with intracranial hemorrhage, seizures, and spasticity, MONDO:0957267) PMID:42265826 PMID:41525715
- ESRRG: green, (monoallelic; Movement disorder, congenital nonprogressive, with ataxia and eye movement abnormalities, MIM# 621639) PMID:41265451
- EWSR1: red, (monoallelic; Amyotrophic lateral sclerosis) PMID:29731676 PMID:22454397
- EXOSC3 (exosome component 3): green, (biallelic; Pontocerebellar hypoplasia, type 1B, 614678) | amber, (biallelic; Pontocerebellar hypoplasia, type 1b; Complicated hereditary spastic paraplegia) PMID:25149867 PMID:23975261
- EXOSC5: green, (biallelic; Cerebellar ataxia, brain abnormalities, and cardiac conduction defects, MIM# 619576; Short stature) PMID:32504085 PMID:29302074
- EXOSC8 (exosome component 8): red, (biallelic; Pontocerebellar hypoplasia, type 1C, MIM# 616081) PMID:24989451
- FA2H: green, (biallelic; Spastic paraplegia 35, autosomal recessive	MIM#612319) PMID:31135052; (biallelic; Spastic paraplegia 35, autosomal recessive, MIM#	612319) PMID:20104589 PMID:23745665 | red, (biallelic; Spastic paraplegia 35, autosomal recessive, MIM# 612319)
- FAM149B1 (family with sequence similarity 149 member B1): green, (biallelic; Joubert syndrome 36, MONDO:0032902) PMID:34828254 PMID:30905400
- FAR1: green, (both monoallelic and biallelic; Cataracts, spastic paraparesis, and speech delay, MIM#619338; Peroxisomal fatty acyl-CoA reductase 1 disorder, MIM#	616154)
- FARS2: green, (biallelic; Spastic paraplegia 77, autosomal recessive, 617046) PMID:26553276 PMID:25851414
- FAT2 (FAT atypical cadherin 2): green, (monoallelic; Spinocerebellar ataxia 45, MIM#617769) PMID:29053796 PMID:33884300
- FBXL4 (F-box and leucine rich repeat protein 4): green, (biallelic; Mitochondrial DNA depletion syndrome 13 (encephalomyopathic type), MIM# 615471) PMID:28383868
- FBXO31: green, (monoallelic; cerebral palsy, MONDO:0006497) PMID:41858232 PMID:33675180
- FBXO7: green, (biallelic; parkinsonian-pyramidal syndrome MONDO:0009830) PMID:20301402; (biallelic; Parkinson disease 15, autosomal recessive MIM#260300) PMID:18513678 PMID:19038853
- FDXR: green, (biallelic; Neurodevelopmental disorder with mitochondrial abnormalities, optic atrophy, and developmental regression, MIM# 620887) PMID:30250212 PMID:28965846
- FGF14: green, (monoallelic; Spinocerebellar ataxia 27 MIM#609307)
- FICD: green, (biallelic; Spastic paraplegia 92, autosomal recessive, MIM# 620911) PMID:36136088
- FIG4: green, (biallelic; Charcot-Marie-Tooth disease type 4J, MONDO:0012640) PMID:41177402 PMID:40884084 | amber, (monoallelic; Amyotrophic Lateral Sclerosis Type 11 (MONDO: 0012945; MIM#612577)) | red, (unknown)
- FLVCR1: green, (biallelic; Ataxia, posterior column, with retinitis pigmentosa MIM#609033); (biallelic; Neurodevelopmental disorder, MONDO:0700092; Syndromic disease, MONDO:0002254) PMID:39306721 PMID:34931442
- FOLR1 (folate receptor alpha): green, (biallelic; Neurodegeneration due to cerebral folate transport deficiency, 613068; Neurodegeneration due to cerebral folate transport deficiency)
- FOXG1: green, (monoallelic; Rett syndrome, congenital variant, MIM#	613454; Developmental and Epileptic Encephalopathy) | red, (monoallelic; Rett syndrome)
- FRMD5: green, (monoallelic; Neurodevelopmental disorder with eye movement abnormalities and ataxia, MIM# 620094) PMID:36206744
- FRRS1L: green, (biallelic; Developmental and epileptic encephalopathy 37, MIM# 616981; Seizures)
- FSD1L: green, (biallelic; Neurodevelopmental disorder with seizures, spastic tetraparesis, and vision impairment, MIM# 621643) PMID:41720098
- FTL: green, (monoallelic; Neurodegeneration with brain iron accumulation 3, MIM# 606159) PMID:11438811 PMID:18854324; (monoallelic) PMID:23447832 PMID:20301320
- FUS: green, (monoallelic; Amyotrophic lateral sclerosis 6, with or without frontotemporal dementia (MIM#608030)) PMID:19251628 PMID:19251627; (monoallelic; Amyotrophic lateral sclerosis 6, with or without frontotemporal dementia, MIM# 608030) PMID:32941707 PMID:32770214 | red, (monoallelic; tremor, hereditary essential, 4	MONDO:0013888) PMID:22863194 PMID:23834483
- FXN: green, (biallelic; Friedreich ataxia, 229300); (biallelic; Friedreich ataxia MIM#229300)
- GABRB2: green, (monoallelic; complex neurodevelopmental disorder, MONDO:0100038) PMID:33325057 PMID:29100083
- GAD1: red, (biallelic; Cerebralpalsy, spasticquadriplegic,1, 603513) PMID:15571623
- GALC: green, (biallelic; Krabbe disease MIM#245200) PMID:9272171 PMID:11971051; (biallelic; Krabbe disease, MONDO:0009499) PMID:36341094 PMID:35002157
- GAN: green, (biallelic; giant axonal neuropathy 1, MONDO:0009749) PMID:39602023 PMID:38011432; (biallelic; Giant axonal neuropathy-1, MIM#	256850) PMID:26381321 PMID:11062483
- GBA1: green, (biallelic; Gaucher disease type III, MONDO:0009267) PMID:28736718 PMID:28736718; (monoallelic; Parkinson's disease, MONDO:0005180, GBA-related) PMID:35639160 | amber, (other; {Lewy body dementia, susceptibility to} (MIM# 127750)) PMID:23588557 PMID:32439597
- GBA2: green, (biallelic; Spastic paraplegia 46, autosomal recessive, MIM#	614409) PMID:23332916 PMID:23332917; (biallelic; Spastic paraplegia 46, autosomal recessive, MIM# 614409; MONDO:0013737) PMID:23332916 PMID:23332917
- GBE1: green, (biallelic; Polyglucosan body disease, adult form	MIM#263570) PMID:20301758 PMID:26194201; (biallelic; Polyglucosan body disease, adult form MIM#263570) PMID:23034915
- GCH1: green, (monoallelic; Hereditary spastic paraplegia MONDO:0019064, GCH1-related) PMID:21935284 PMID:24509643; (monoallelic; Dystonia, DOPA-responsive, with or without hyperphenylalaninemia, MIM# 128230) PMID:32170445 PMID:32278297 | red, (unknown)
- GDAP2: green, (biallelic; spinocerebellar ataxia, autosomal recessive 27, MONDO:0032706) PMID:40469082 PMID:32437512; (biallelic; Autosomal recessive spinocerebellar ataxia)
- GEMIN5: green, (biallelic; Neurodevelopmental disorder with cerebellar atrophy and motor dysfunction, OMIM # 619333) PMID:34569062 PMID:33963192; (biallelic; neurodevelopmental disorder with cerebellar atrophy and motor dysfunction, MONDO:0859152) PMID:35295849
- GFAP: green, (monoallelic; Alexander disease, 203450; Autosomal Dominant Ataxia); (monoallelic; Alexander disease MONDO:0008752) PMID:34146839
- GIGYF2: red, (monoallelic; {Parkinson disease 11} , OMIM # 607688) PMID:18358451 PMID:33239198
- GJA1: green, (biallelic; Hereditary spastic paraplegia; Oculodentodigital dysplasia, 164200, Oculodentodigital dysplasia, autosomal recessive, 257850) PMID:31023660
- GJC2: green, (biallelic; Hypomyelinating leukodystrophy 2, 608804; Leukodystrophy, hypomyelinating, 2) | amber, (biallelic; Spastic paraplegia 44, autosomal recessive, MIM#	613206) PMID:19056803 PMID:31431325
- GLA (galactosidase alpha): green, (x-linked; Fabry disease	MONDO:0010526) PMID:36927868 PMID:38254927
- GLB1: green, (biallelic; GM1-gangliosidosis, type III , MIM#230650; Parkinsonism)
- GLRX5: green, (biallelic; Spasticity, childhood-onset, with hyperglycinemia	616859) PMID:30770271
- GLS: green, (biallelic; glutaminase deficiency, MONDO:0600001) PMID:38877099 PMID:38260514
- GLT8D1: amber, (monoallelic; Amyotrophic lateral sclerosis) PMID:30811981
- GNAO1 (G protein subunit alpha o1): green, (monoallelic; movement disorder, MONDO:0005395) PMID:38358016 PMID:35722775
- GNE: red, (biallelic; Amyotrophic lateral sclerosis) PMID:29086072
- GOSR2: green, (biallelic; Epilepsy, progressive myoclonic 6, 614018; Progressive myoclonic epilepsy 6, 614018)
- GOT2: green, (biallelic; developmental and epileptic encephalopathy, 82, MONDO:0032880) PMID:41001736
- GPAA1: green, (biallelic; Glycosylphosphatidylinositol biosynthesis defect 15, 617810)
- GPT2: green, (biallelic; Neurodevelopmental disorder with microcephaly and spastic paraplegia, MIM# 616281) PMID:29882329 PMID:31471722
- GRID2: green, (biallelic; Spinocerebellar ataxia, autosomal recessive 18, 616204) | red, (monoallelic; Complicated spastic paraplegia) PMID:24122788
- GRM1: green, (biallelic; Spinocerebellar ataxia, autosomal recessive 13; Spinocerebellar ataxia 44, 617691, autosomal recessive spinocerebellar ataxia type 13, 614831)
- GRN (granulin precursor): green, (monoallelic; Frontotemporal lobar degeneration with ubiquitin-positive inclusions, MIM# 607485) PMID:17923627 PMID:20301545; (biallelic; neuronal ceroid lipofuscinosis 11, MONDO:0013866) PMID:39812704 PMID:39394881; (monoallelic; frontotemporal dementia and/or amyotrophic lateral sclerosis MONDO:0030923) PMID:20301545 PMID:17436289; (monoallelic; frontotemporal dementia and/or amyotrophic lateral sclerosis MONDO:0030923) PMID:18184915 PMID:23596077
- GSN: red, (monoallelic; Spastic ataxia, MONDO:0017845, GSN-related); (monoallelic; Amyloidosis, Finnish type MIM#105120)
- GSS: green, (biallelic; Gluthathione synthetase deficiency, MIM# 266130) PMID:15717202
- GTPBP2: green, (biallelic; Neurodevelopmental disorder, MONDO:0700092) PMID:38118446
- H6PD: amber, (biallelic; Parkinson disease MONDO:0005180) PMID:40959972
- HACE1: green, (biallelic; Spastic paraplegia and psychomotor retardation with or without seizures, 616756; MONDO:0014764) PMID:26424145 PMID:26437029
- HARS1 (histidyl-tRNA synthetase 1): amber, (biallelic; multisystem ataxic syndrome) PMID:32333447
- HARS2: red, (biallelic; Perrault syndrome 2, MIM#	614926) PMID:31827252; (biallelic; Perrault syndrome 2, MIM#614926)
- HEXA: green, (biallelic; GM2-gangliosidosis, several forms, 272800; Tay-Sachs disease, 272800); (biallelic; GM2-gangliosidosis, several forms or Tay-Sachs disease MIM#272800) PMID:31995250 PMID:31076878 | red, (biallelic; GM2 Gangliosidosis; Tay-Sachs disease)
- HEXB: green, (biallelic; Sandhoff disease, infantile, juvenile, and adult forms MIM#268800) PMID:31995250 PMID:24263030; (biallelic; Sandhoff disease, infantile, juvenile, and adult forms, 268800; Sandhoff disease, 268800)
- HNRNPA1: green, (monoallelic; Amyotrophic lateral sclerosis 20 MIM#615426) PMID:23455423 PMID:34291734 | amber, (monoallelic; Inclusion body myopathy with early-onset Paget disease without frontotemporal dementia 3 MIM#615424; Amyotrophic lateral sclerosis 20 MIM#615426) PMID:24612671 PMID:24119545
- HNRNPA2B1: amber, (monoallelic; amyotrophic lateral sclerosis MONDO:0004976) PMID:25299611; (monoallelic; Inclusion body myopathy with early-onset Paget disease with or without frontotemporal dementia 2 MIM#615422) PMID:23455423 PMID:30279180
- HPDL: green, (biallelic; Neurodevelopmental disorder with progressive spasticity and brain white matter abnormalities (NEDSWMA), MIM#619026; Progressive neurological disorder) PMID:32707086
- HSD17B4: green, (biallelic; Perrault syndrome 1, MONDO:0009300; d-bifunctional protein deficiency, MONDO:0009855) PMID:42231982 PMID:41367148
- HSPB1 (heat shock protein family B (small) member 1): amber, (both monoallelic and biallelic; amyotrophic lateral sclerosis MONDO:0004976) PMID:26768280 PMID:27492805
- HSPD1: green, (monoallelic; hypomyelinating leukodystrophy 4, MONDO:0012824) PMID:39500555; (both monoallelic and biallelic (but biallelic mutations cause a more severe disease form); Leukodystrophy, hypomyelinating, 4, MIM#	612233; Spastic paraplegia 13, autosomal dominant, MIM#	605280)
- HTRA1: green, (biallelic; CARASIL syndrome, MONDO:0010829) PMID:42016333 PMID:36530220; (both monoallelic and biallelic; CARASIL syndrome MIM#600142; Cerebral arteriopathy, autosomal dominant, with subcortical infarcts and leukoencephalopathy, type 2 MIM#616779) PMID:29895533 PMID:26063658
- HTRA2: red, (unknown)
- IBA57: green, (biallelic; Spastic paraplegia 74, autosomal recessive MIM#616451) PMID:25609768 PMID:30258207
- IFIH1: green, (monoallelic; Aicardi-Goutieres syndrome 7 MIM#615846) PMID:25243380 PMID:31427910
- IFRD1: red, (monoallelic; Hereditary spastic paraplegia MONDO:0019064, IFRD1-related) PMID:29362493; (monoallelic; Hereditary spastic paraplegia MONDO:0019064, IFRD1-related) PMID:29362493 PMID:28601596
- IGHMBP2: red, (biallelic; Neuronopathy, distal hereditary motor, type VI 604320)
- INPP4A: green, (biallelic; Neurodevelopmental disorder, MONDO:0700092) PMID:39315527; (biallelic; Neurodevelopmental disorder with growth impairment, quadriparesis, and poor or absent speech, MIM# 621354)
- INPP5E: green, (biallelic; Joubert syndrome 1)
- IQSEC2: green, (x-linked; intellectual disability, X-linked 1, MONDO:0010656) PMID:30666632
- IRF2BPL: green, (monoallelic; Neurodevelopmental disorder with regression, abnormal movement, loss of speech and seizures, 618088) PMID:30057031 | amber, (monoallelic; Neurodevelopmental disorder with regression, abnormal movements, loss of speech, and seizures	618088) PMID:30166628
- ITM2B (integral membrane protein 2B): green, (monoallelic; Cerebellar ataxia, cataract, deafness, and dementia or psychosis; Danish familial dementia) PMID:10391242 PMID:10781099; (monoallelic; Cerebral amyloid angiopathy MONDO:0005620) PMID:10391242 PMID:10781099
- ITPR1: green, (monoallelic; Spinocerebellar ataxia 15 MIM#606658; Spinocerebellar ataxia 29, congenital nonprogressive MIM#117360)
- JAM2: green, (biallelic; basal ganglia calcification, idiopathic, 8, autosomal recessive, MONDO:0032938) PMID:32142645
- KARS1: green, (biallelic; leukoencephalopathy, progressive, infantile-onset, with or without deafness, MONDO:0030893) PMID:34172899 PMID:31192300
- KATNIP: green, (biallelic; Joubert syndrome, MONDO:0018772) PMID:40621737 PMID:32164589
- KCNA1: green, (monoallelic; EPISODIC ATAXIA, TYPE 1; myokymia with periodic ataxia) PMID:11026449
- KCNA2: green, (monoallelic; Hereditary spastic paraplegia and ataxia); (monoallelic; Early infantile encephalopathy 32, 616366) PMID:29050392
- KCNC1: green, (monoallelic; complex neurodevelopmental disorder, MONDO:0100038; progressive myoclonic epilepsy type 7, MONDO:0014521) PMID:42347804 PMID:40765656
- KCNC3: green, (monoallelic; Spinocerebellar ataxia 13 MIM#605259)
- KCND3: green, (monoallelic; Spinocerebellar ataxia 19, MIM#	607346) PMID:32823520
- KCNJ10: green, (biallelic; Seizures, Sensorineural Deafness, Ataxia, Mental Retardation, and Electrolyte Imbalance Syndrome; SESAME syndrome, 612780)
- KCNJ15: red, (monoallelic; Parkinson disease, MONDO:0005180, KCNJ15-related) PMID:40566643
- KCNMA1: green, (monoallelic; Liang-Wang syndrome, MONDO:0032886; Neurodevelopmental disorder, MONDO:0700092) PMID:35730691 PMID:35156297
- KCNN2: green, (monoallelic; Neurodevelopmental disorder with or without variable movement or behavioural abnormalities, MIM#619725) PMID:33242881
- KCNQ2: amber, (monoallelic; Early infantile encephalopathy 7, 613720; Myokymia, 121200) PMID:22169383 PMID:20962009
- KCTD7: green, (biallelic; progressive myoclonic epilepsy type 3, MONDO:0012721) PMID:38231304 PMID:27742667
- KDM5C: green, (x-linked; Intellectual developmental disorder, X-linked syndromic, Claes-Jensen type MIM# 300534; MONDO:0010355) PMID:15586325 PMID:32279304
- KIAA0586: green, (biallelic; Joubert syndrome 23, MONDO:0014664) PMID:40448720 PMID:39898050
- KIDINS220: green, (monoallelic; Spastic paraplegia, intellectual disability, nystagmus, and obesity, MIM# 617296; MONDO:0015007) PMID:27005418 PMID:29667355
- KIF1A: green, (monoallelic; Neurodevelopmental disorder, MONDO:0700092) PMID:38785164 PMID:38681507; (both monoallelic and biallelic; Spastic paraplegia 30, autosomal dominant MIM# 610357; Spastic paraplegia 30, autosomal recessive 620607) PMID:26410750 PMID:21487076 | amber, (monoallelic; amyotrophic lateral sclerosis, MONDO:0004976) PMID:39200158 PMID:39125740
- KIF1C: green, (biallelic; Spastic ataxia 2, autosomal recessive MIM#611302) PMID:24482476 PMID:24319291; (biallelic; Spastic ataxia 2, autosomal recessive, 611302; Spastic ataxia 2, autosomal recessive) PMID:24482476 PMID:24319291
- KIF5A: green, (monoallelic; Spastic paraplegia 10, autosomal dominant, MIM#	604187) PMID:16489470 PMID:21623771; (monoallelic; {Amyotrophic lateral sclerosis, susceptibility to, 25} MIM#617921) PMID:29342275 PMID:30301576; (monoallelic; hereditary spastic paraplegia 10, MONDO:0011408) PMID:40518753 PMID:31286494 | amber, (monoallelic; Spastic paraplegia 10, autosomal dominant MIM#604187) PMID:18853458; (monoallelic; Amyotrophic lateral sclerosis, susceptibility to, 25 MONDO:0060670) PMID:33077544 PMID:36604770
- KIF7: green, (biallelic; Koubert syndrome 12; Acrocallosal syndrome, Schinzel type)
- KLC1: green, (monoallelic; Neurodevelopmental disorder, MONDO:0700092) PMID:42372486
- KLC2: green, (biallelic; Spastic paraplegia, optic atrophy, and neuropathy, MIM#609541)
- KLC4: red, (biallelic; Neurodegeneration, early-childhood-onset, with retinitis pigmentosa, sensorineural hearing loss, and demyelinating peripheral neuropathy, MIM# 621129) PMID:26423925
- KMT2B (lysine methyltransferase 2B): green, (monoallelic; Dystonia 28, childhood-onset , MIM#617284)
- KPNA3: green, (monoallelic; Spastic paraplegia-88 (SPG88), MIM#620106) PMID:34564892
- L1CAM: green, (x-linked; Hereditary spastic paraplegia, 308840; MASA syndrome, 303350)
- L2HGDH: green, (biallelic; L-2-hydroxyglutaric aciduria, MONDO:0009370) PMID:42205672 PMID:40870031
- LAMA1: green, (biallelic; Poretti-Boltshauser syndrome; Cerebellar ataxia, intellectual disability, oculomotor apraxia, cerebellar cysts syndrome) PMID:26932191 PMID:25105227
- LARS2: green, (biallelic; Perrault syndrome 4; Hydrops, lactic acidosis, and sideroblastic anemia, MIM# 617021) PMID:29205794 PMID:32423379 | red, (biallelic; Perrault syndrome 4 MIM#615300)
- LAS1L: red, (x-linked; congenital lethal motor neuron disease) PMID:24647030
- LETM1: green, (biallelic; Childhood-onset neurodegeneration with multisystem involvement due to mitochondrial dysfunction (CONDMIM), MIM#620089) PMID:36055214
- LGALSL: amber, (unknown; amyotrophic lateral sclerosis MONDO:0004976) PMID:30940688
- LMNB1: green, (monoallelic; Leukodystrophy, adult-onset, autosomal dominant MIM#169500) PMID:31695592
- LRP10: green, (monoallelic; Parkinson disease MONDO:0005180) PMID:36434476 PMID:33913039
- LRRK2: green, (monoallelic)
- LRSAM1: green, (monoallelic; Charcot-Marie-Tooth disease axonal type 2P, MONDO:0013753) PMID:30996334
- LYST: green, (biallelic; Chediak-Higashi syndrome MONDO:0008963) PMID:23436631 PMID:23521865; (biallelic; Chediak-Higashi syndrome, MONDO:0008963) PMID:34483340 PMID:28193763 | amber, (biallelic; spastic paraplegia; Spastic paraplegia) PMID:26307451 PMID:24521565
- MAB21L1: green, (biallelic; cerebellar, ocular, craniofacial, and genital syndrome, MONDO:0032774) PMID:30487245
- MAG: green, (biallelic; Spastic paraplegia 75, autosomal recessive, MIM#	616680; Cerebellar ataxia) PMID:32629324 PMID:32340215; (biallelic; Spastic paraplegia 75, autosomal recessive, 616680; Cerebellar ataxia) PMID:31402626 PMID:24482476
- MAN2B1: green, (biallelic; alpha-mannosidosis, MONDO:0009561) PMID:35242565 PMID:34486965
- MAPK8IP3: green, (monoallelic; Neurodevelopmental disorder with or without variable brain abnormalities	618443) PMID:30945334 | amber, (monoallelic; Neurodevelopmental disorder with or without variable brain abnormalities OMIM# 605431) PMID:30612693 PMID:30945334
- MAPT: green, (monoallelic; amyotrophic lateral sclerosis, MONDO:0004976) PMID:40100285 PMID:37730935; (monoallelic; late-onset Parkinson disease MONDO:0008199) PMID:20301678; (monoallelic; Supranuclear palsy, progressive (MIM# 601104) AD; Supranuclear palsy, progressive atypical (MIM# 260540) AR) PMID:20838030 PMID:11220749
- MARS1: amber, (biallelic; Spastic paraplegia 70, autosomal recessive, MIM# 620323) PMID:24482476 PMID:34585293
- MARS2: green, (biallelic; Spastic ataxia 3, autosomal recessive MIM#611390); (biallelic; Spastic ataxia 3, autosomal recessive MIM#611390) PMID:16672289 PMID:22448145
- MATR3: green, (monoallelic) PMID:19344878 PMID:24686783 | amber, (monoallelic; Amyotrophic lateral sclerosis 21 MIM#606070; frontotemporal dementia) PMID:24686783 PMID:30015619
- MBOAT7 (membrane bound acylglycerophosphatidylinositol O-acyltransferase MBOAT7): green, (biallelic; complex neurodevelopmental disorder, MONDO:0100038) PMID:30701556
- MECP2: green, (x-linked; MECP2-related disorders; Rett syndrome, MIM# 312750) PMID:31970230 PMID:27050783
- MED13L: green, (monoallelic; syndromic intellectual disability, MONDO:0000508) PMID:29511999
- MED27: green, (biallelic; Neurodevelopmental disorder with spasticity, cataracts, and cerebellar hypoplasia, MIM# 619286) PMID:33443317; (biallelic; neurodevelopmental disorder with spasticity, cataracts, and cerebellar hypoplasia, MONDO:0859137) PMID:41017421 PMID:37517035
- MFF: green, (biallelic; encephalopathy due to defective mitochondrial and peroxisomal fission 2, MONDO:0014905) PMID:32181496 PMID:26783368
- MFSD8: green, (biallelic; neuronal ceroid lipofuscinosis 7, MONDO:0012588) PMID:41045016 PMID:39108195
- MICU1 (mitochondrial calcium uptake 1): green, (biallelic; proximal myopathy with extrapyramidal signs, MONDO:0014300) PMID:40434710 PMID:38380193
- MINPP1: green, (biallelic; pontocerebellar hypoplasia, MONDO:0020135) PMID:40508022 PMID:33257696
- MKKS: amber, (biallelic; Bardet-Biedl syndrome 6, 605231) PMID:15637713
- MKS1: green, (biallelic; Joubert syndrome 28)
- MLC1: green, (biallelic; megalencephalic leukoencephalopathy with subcortical cysts 1, MONDO:0024555) PMID:41483250 PMID:35468122
- MMACHC: green, (biallelic; methylmalonic aciduria and homocystinuria type cblC, MONDO:0010184) PMID:35359513 PMID:31203424; (biallelic; Methylmalonic aciduria and homocystinuria cblC type, 277400; Methylmalonic aciduria and homocystinuria, cblC type, 277400)
- MME: amber, (monoallelic; Neurodevelopmental disorder, MONDO:0700092; spinocerebellar ataxia 43, MONDO:0014867) PMID:42132968 PMID:38681507
- MORC2: green, (monoallelic; Axonal type CMT disease type 2Z, 616688; Cerebellar ataxia) PMID:28402445
- MPZ: green, (monoallelic; Charcot-Marie-Tooth disease type 1B, MONDO:0007307) PMID:33960567
- MRE11 (MRE11 double strand break repair nuclease): green, (biallelic; Ataxia-Telangiectasia-Like Disorder; Ataxia-telangiectasia-like disorder 1, 604391)
- MSTO1: green, (both monoallelic and biallelic; Myopathy, mitochondrial, and ataxia MIM#617675)
- MT-ATP6: green, (mitochondrial; Mitochondrial complex V (ATP synthase) deficiency, MONDO:0014471, MT-ATP6-related) PMID:40112238
- MT-CO1: green, (mitochondrial; Mitochondrial respiratory chain complex deficiency, MONDO:0000066, MT-CO1-related) PMID:30743023 PMID:39460813
- MT-CO2 (mitochondrially encoded cytochrome c oxidase II): green, (mitochondrial; Mitochondrial respiratory chain complex deficiency, MONDO:0000066, MT-CO2-related) PMID:34325999 PMID:30315213
- MT-CYB: green, (mitochondrial; mitochondrial respiratory chain complex deficiency, MONDO:0000066, MT-CYB-related) PMID:39858655 PMID:34804306
- MT-ND4: green, (mitochondrial; Mitochondrial disease (MONDO:0044970), MT-ND4-related) PMID:12707444 PMID:16120329
- MT-ND5: green, (mitochondrial; Leber hereditary optic neuropathy, MONDO:0010788; MELAS syndrome, MONDO:0010789) PMID:35719398 PMID:34025555
